Organism: Mus musculus
Source: miEAA, GO Annotations indirect mature

microRNAs (4):
- mmu-miR-301b-3p
- mmu-miR-24-3p
- mmu-miR-19b-3p
- mmu-miR-30e-5p

microRNA set: positive regulation of dopamine metabolic process (GO:0045964)
